GO term: importin-alpha family protein binding
Species: Xenopus laevis
Database: Gene Ontology annotations
Description: Binding to a member of the importin-alpha family.
Identifier: GO:0061676
Parent terms: is a protein binding
Aspect: molecular function
Evidence codes: IPI physical interaction; ISS sequence or structural similarity

Genes annotated directly (2):
- dhx9.L (DEAH-box helicase 9 L homeolog): enables, ISS
- nasp.S (nuclear autoantigenic sperm protein (histone-binding) S homeolog): enables, IPI with UniProtKB:P52293 PMID:12695505
